hypertrophic cardiomyopathy 27
Xenopus tropicalis, Alliance of Genome Resources disease annotations

A familial hypertrophic cardiomyopathy characterized by biventricular involvement and atypical distribution of hypertrophy that has material basis in homozygous or compound heterozygous mutation in the ALPK3 gene on chromosome 15q25.3.

Identifier: DOID:0061102
Synonyms: CMH27; familial hypertrophic cardiomyopathy 27
Parent terms: is a autosomal recessive disease; is a familial hypertrophic cardiomyopathy
Evidence codes: IEA electronic annotation

Associated genes (1):
- alpk3 (alpha kinase 3): implicated via orthology, IEA based on ALPK3 (Hsa)
